Organism: Homo sapiens
Source: Enrichr library GTEx Tissues V8 2023
Set type: genes expressed above or below average in a tissue or tissue sample
Resource: https://gtexportal.org/home/

Up-regulated or higher (100):
ACTG2 ATP2B4 BAG2 BMP3 BTC C3orf80 CAB39L CACNA1C CACNA1H CCDC69 CCL11 CDK8 CHRM2 CNN1 COL24A1 CSRP1 DCP1B EML1 FBXL22 FOXF1 FOXP2 FXYD6 FZD7 GALR2 GDNF
GJC1 GLB1L2 GLP2R GREM2 HAND1 HAND2 HDAC4 HOXA13 HOXB3 HOXD10 HOXD11 HOXD12 HOXD13 ILK KCNH2 KCNMA1 KCNQ4 KIZ KLHL23 LIMS2 LRCH2 LRIG1 LRRC3 MAB21L2 MASP1
METTL24 MID1 MRGPRF MYH11 MYLK NKX2-3 NKX3-2 NPY4R NRP2 NT5DC3 NTSR1 NXN PBX3 PDE3B PDE9A PDZRN3 PDZRN4 PGM5 PHOX2B PLA2G2C PLA2G4A PLEKHO1 PNCK PTBP2 PTGFRN
PTGS1 RAB23 RNF150 ROR2 SAXO6 SEMA3A SLC5A7 SMTN SPOP SSC5D STON1 STON1-GTF2A1L SYDE2 SYNM TACR2 TBC1D1 TEAD3 TES TGFB1I1 TIPE1 TMTC2 TSPAN11 TSPAN2 ZACN ZNF219

Gene list: Colon - Sigmoid Male 50-59
